# RBPJL (recombination signal binding protein for immunoglobulin kappa J region like)

Organism: Homo sapiens
Source: ChEA3 tissue library, muscle
Content: genes co-expressed with the factor in samples of this tissue

Co-expressed genes (300):
VASN, SLC1A5, SLC16A13, LMF2, SLC6A9, TGFB1, SCARF2, TFAP2A, APC2, AC018755.16, SHISA5, TPBG, TMEM184B, SACK1G, IL17C, ISLR, SLC52A2, PGLS, SCAMP4, TMEM59L, RP11-566K11.2, PCK2, PRAF2, HM13, UCN2,
TRPV4, CARMIL2, CTU1, NAGLU, TSSK5P, PUSL1, NPDC1, LRP11, ADM2, PCNX3, ARSA, XPO6, CERCAM, CLCF1, PRRX2, KLHL17, MBOAT7, SLC25A22, ANKS6, F8A2, SLC25A1P1, FBLN2, ALG1, CHPF, PIEZO1,
FREY1, TOR4A, GALNS, GP5, PLBD2, TM9SF1, TSPO, SEC61A1, GRINA, NDOR1, STX1A, FOXD1, SLC7A1, AP5Z1, SLC35H1, C17orf100, MARVELD1, LRP10, TMEM115, ADAT3, C11orf24, TLCD3A, TRIM11, DLX2, SLC10A3,
KLF16, IL11, CLSTN1, SLC38A12, MFSD12, GANAB, ABC13-47488600E17.1, IDUA, TMEM214, SESN2, IMPDH1, FAM180A, MTHFD1L, MTX1, PROZ, CPT1C, TSSK6, PLXNA3, MAN2B2, SLC35C1, ZNF804A, ELF4, KLHDC7B, TRIM46, SHROOM1,
RP11-339B21.8, AK8, SAMD11, NADK, FXYD5, LPCAT1, NLGN2, SLC38A10, PXDC1, FKBP10, GPAA1, ARID3C, GBA1, BICD1P1, B3GALT6, TMED3, CD276, FNDC11, IP6K1, MBTPS1, DPM2, ZNF503, RBCK1, SLC75A1, B3GNT9,
RNPEP, PPAN-P2RY11, KDELR1, DNASE2, FNDC4, SNAI1, AC005077.14, TGM1, RABAC1, RNH1, PHGDH, TMEM54, SLC25A1, OSCAR, YARS1, DAP, HIRA, EFEMP2, RAB36, CTD-2021A8.3, LOX, PLOD3, ZDHHC12, SDF4, CBARP,
LOC440461, SPHK1, MESP2, SIGMAR1, AF131216.1, TMPRSS6, GMPPA, SAMD4B, DGKQ, PTGER1, ALG3, FBLN5, CSMD2, SHKBP1, NCLN, REEP4, LAMP1, CYB5R3, BCL3, LRRC15, SLC35A2, P3H3, MMP17, ENG, ZDHHC8,
CYP2D8P, GDI1, ALG12, SARS1, TKT, TRAF3, PI4K2A, KDELR2, EEIG1, MXRA8, PRKCSH, MEN1, FBXL9P, RNF215, CARS1, ZC3H7B, SNORC, RANGAP1, SYDE1, B3GAT3, ASNS, KCTD11, GLMP, CYBC1, SLC7A5,
MGAT1, CHPF2, LTBR, MPZL1, YIPF2, C1orf159, TSPAN4, GNA12, SLC2A10, SLC7A11, FOSL1, ATP13A1, POFUT2, MGAT4B, NAGA, LDOC1, SEPTIN8, DDOST, CBS, CHST14, RNF26, SPATA2L, FAM174C, PGAP6, SLC25A35,
BDKRB1, TLCD1, QPCTL, CRLF1, P3H1, EHD2, JOSD1, PYCR1, PPM1M, CERS2, G6PD, YIPF3, MAN2B1, MARK2P9, CLBA1, GARS1, TSKU, FOXC2, ATF6B, YIF1B, CCDC116, CREB3L1, METRNL, MAPK7, KIF7,
GRN, LRRC8A, LEMD2, NKX1-1, GATA2, TPP1, FCHSD1, SLC29A3, SLC37A3, CCDC74B, ERP29, RHOG, RGS19, OTUD5, HPS1, TBC1D10A, EDEM1, LRRC8E, ATP8B2, TMEM121, PIP5K1C, RAB35, RUSF1, SLC9A1, RAB5C,
MOGS, KCNH3, LIME1, GPR137, RCE1, CORO1B, GPR137B, DEGS1, ARHGDIA, SLC5A11, FAAP20, QRFP, CCDC85B, TBC1D9B, RARG, ARPC1B, ZNF598, TOX2, TMED9, PLPPR2, ELOVL1, CDR2, MPC1L, FGF17, EXT1
